# LINC02266

Organism: Homo sapiens
Source: Enrichr library lncHUB lncRNA Co-Expression
Set type: genes whose expression correlates most with the named gene across public RNA-seq samples
Resource: https://amp.pharm.mssm.edu/lnchub/

Genes (100):
A1BG, ABCB4, ABCC6, ABCG5, ACOT12, ACSM5, ADH1A, ADH4, AGXT, AMBP, ANG, APOA5, APOB, APOC3, ARG1, ASGR1, ASGR2, C6, C8A, C8B, C8G, CA5A, CCL16, CDO1, CFHR2,
CPB2, CPN2, CRADD, CYP2A13, CYP8B1, DAO, DECR1, F10, F11, F12, F2, F7, F9, FAH, GBP7, GCK, GCKR, GSTA5, GYS2, HAAO, HAO1, HJV, HP, HPR, HPX,
HSD17B13, IL27, INHBC, ITIH3, ITIH4, KLKB1, LEAP2, MASP2, MST1, MTHFS, MTTP, NADK2, NR1I3, ORM2, PFKFB1, PIPOX, PKLR, PLA2G12B, PON1, PROC, PROZ, RBP4, REEP6, RGN, RTP3,
SAA4, SERPINA10, SERPINA11, SERPINC1, SERPIND1, SLC10A1, SLC22A25, SLC22A7, SLC25A20, SLC25A47, SLC27A5, SLC38A3, SMLR1, SRD5A2, ST20-MTHFS, SULT2A1, TEX56P, TF, TFR2, THRSP, TM6SF2, TTC36, UGT2B10, UPB1, UROC1
